# nickel subsulfide

Organism: Homo sapiens
Source: Harmonizome dataset CTD Gene-Chemical Interactions
Set type: chemical
Association: gene-chemical associations by manual literature curation
Measurement: association by literature curation

Genes (13):
AKT1, BCL2, BCL2L1, CDKN2A, CXCL8, FHIT, FOS, HIF1A, JUN, MAP3K5, NDRG1, RARB, RASSF1

Link: http://ctdbase.org/detail.go?type=chem&acc=C017557
